Organism: Homo sapiens
Source: Enrichr library Elsevier Pathway Collection
Set type: genes taking part in a curated pathway
Resource: http://www.transgene.ru/disease-pathways/

Genes (12):
- CD40 (CD40 molecule)
- AICDA (activation induced cytidine deaminase)
- MAP3K7 (mitogen-activated protein kinase kinase kinase 7)
- IKBKG (inhibitor of nuclear factor kappa B kinase regulatory subunit gamma)
- TRAF6 (TNF receptor associated factor 6)
- MAP3K14 (mitogen-activated protein kinase kinase kinase 14)
- TNFSF13 (TNF superfamily member 13)
- NFKBIA (NFKB inhibitor alpha)
- CD40LG (CD40 ligand)
- UNG (uracil DNA glycosylase)
- TNFRSF13B (TNF receptor superfamily member 13B)
- TRAF2 (TNF receptor associated factor 2)

Set: Hyper IgM Syndrome
